mitochondrial short-chain enoyl-CoA hydratase 1 deficiency
Xenopus laevis, Alliance of Genome Resources disease annotations

A mitochondrial metabolism disease characterized by a spectrum of phenotypes including delayed psychomotor development, neurodegeneration, increased lactic acid, brain lesions in the basal ganglia, and dystonia that has material basis in homozygous or compound heterozygous mutation in the ECHS1 gene on chromosome 10q26.3.

Identifier: DOID:0070540
Synonyms: ECHS1D; ECHS1-RELATED CONDITION; ECHS1-RELATED DISORDERS
Parent terms: is a autosomal recessive disease; is a lipid metabolism disorder; is a Leigh disease; is a amino acid metabolic disorder
Evidence codes: IEA electronic annotation

Associated genes (1):
- echs1.L (enoyl-CoA hydratase, short chain, 1, mitochondrial L homeolog): implicated via orthology, IEA based on ECHS1 (Hsa)
